Relations of Homo sapiens UAP1 in MSigDB transcription factor motif sets, through Pathway Commons

UAP1 has its expression controlled by HNF1A; LEF1.